RBPJ (recombination signal binding protein for immunoglobulin kappa J region)
Homo sapiens, TransmiR v3, ChIP-seq

Level 1: binding at a predicted promoter (278):
hsa-let-7f-2, hsa-mir-101-1, hsa-mir-10392, hsa-mir-10393, hsa-mir-10396a, hsa-mir-10396b, hsa-mir-10397, hsa-mir-10398, hsa-mir-10400, hsa-mir-10401, hsa-mir-1179, hsa-mir-1182, hsa-mir-1183, hsa-mir-1184-1, hsa-mir-12116, hsa-mir-12119, hsa-mir-12122, hsa-mir-12127, hsa-mir-12132, hsa-mir-12133, hsa-mir-12136, hsa-mir-1225, hsa-mir-1227, hsa-mir-1231, hsa-mir-1234,
hsa-mir-1248, hsa-mir-1255b-2, hsa-mir-126, hsa-mir-1260b, hsa-mir-1271, hsa-mir-128-2, hsa-mir-1288, hsa-mir-129-2, hsa-mir-1290, hsa-mir-1296, hsa-mir-1301, hsa-mir-1302-10, hsa-mir-1302-2, hsa-mir-1302-3, hsa-mir-130b, hsa-mir-137, hsa-mir-138-1, hsa-mir-1469, hsa-mir-146b, hsa-mir-1470, hsa-mir-151a, hsa-mir-1538, hsa-mir-15b, hsa-mir-16-2, hsa-mir-181c,
hsa-mir-181d, hsa-mir-1843, hsa-mir-190a, hsa-mir-191, hsa-mir-1972-1, hsa-mir-1972-2, hsa-mir-204, hsa-mir-219a-1, hsa-mir-2276, hsa-mir-23b, hsa-mir-24-1, hsa-mir-2467, hsa-mir-2682, hsa-mir-26a-1, hsa-mir-26a-2, hsa-mir-26b, hsa-mir-27b, hsa-mir-301b, hsa-mir-31, hsa-mir-3124, hsa-mir-3126, hsa-mir-3128, hsa-mir-3134, hsa-mir-3137, hsa-mir-3139,
hsa-mir-3143, hsa-mir-3150b, hsa-mir-3180-1, hsa-mir-3180-2, hsa-mir-3180-3, hsa-mir-3180-4, hsa-mir-3180-5, hsa-mir-3193, hsa-mir-3194, hsa-mir-3200, hsa-mir-3202-1, hsa-mir-330, hsa-mir-33b, hsa-mir-3605, hsa-mir-3609, hsa-mir-3621, hsa-mir-3622b, hsa-mir-3648-1, hsa-mir-3648-2, hsa-mir-3661, hsa-mir-3671, hsa-mir-3678, hsa-mir-3714, hsa-mir-378i, hsa-mir-3913-1,
hsa-mir-3913-2, hsa-mir-3919, hsa-mir-3921, hsa-mir-3925, hsa-mir-3934, hsa-mir-3975, hsa-mir-425, hsa-mir-4256, hsa-mir-4260, hsa-mir-4280, hsa-mir-4284, hsa-mir-4296, hsa-mir-4301, hsa-mir-4308, hsa-mir-4317, hsa-mir-4322, hsa-mir-4425, hsa-mir-4437, hsa-mir-4439, hsa-mir-4440, hsa-mir-4441, hsa-mir-4477a, hsa-mir-4489, hsa-mir-4496, hsa-mir-4499,
hsa-mir-4513, hsa-mir-4514, hsa-mir-4519, hsa-mir-4520-2, hsa-mir-4521, hsa-mir-4522, hsa-mir-4526, hsa-mir-4530, hsa-mir-4632, hsa-mir-4638, hsa-mir-4640, hsa-mir-4645, hsa-mir-4659b, hsa-mir-4660, hsa-mir-4665, hsa-mir-4667, hsa-mir-4669, hsa-mir-4672, hsa-mir-4673, hsa-mir-4674, hsa-mir-4678, hsa-mir-4683, hsa-mir-4694, hsa-mir-4695, hsa-mir-4696,
hsa-mir-4698, hsa-mir-4710, hsa-mir-4726, hsa-mir-4733, hsa-mir-4734, hsa-mir-4737, hsa-mir-4740, hsa-mir-4746, hsa-mir-4757, hsa-mir-4761, hsa-mir-4767, hsa-mir-4784, hsa-mir-4785, hsa-mir-4793, hsa-mir-4802, hsa-mir-4803, hsa-mir-4804, hsa-mir-486-1, hsa-mir-4999, hsa-mir-499b, hsa-mir-5002, hsa-mir-5004, hsa-mir-5087, hsa-mir-5093, hsa-mir-5188,
hsa-mir-5190, hsa-mir-5191, hsa-mir-5192, hsa-mir-5194, hsa-mir-548al, hsa-mir-548aq, hsa-mir-548bb, hsa-mir-548f-1, hsa-mir-548s, hsa-mir-548v, hsa-mir-550a-3, hsa-mir-551a, hsa-mir-554, hsa-mir-5584, hsa-mir-563, hsa-mir-564, hsa-mir-5684, hsa-mir-5690, hsa-mir-5692c-2, hsa-mir-5696, hsa-mir-5787, hsa-mir-583, hsa-mir-584, hsa-mir-596, hsa-mir-604,
hsa-mir-6073, hsa-mir-6076, hsa-mir-6077, hsa-mir-608, hsa-mir-6081, hsa-mir-6083, hsa-mir-6131, hsa-mir-6132, hsa-mir-626, hsa-mir-634, hsa-mir-639, hsa-mir-648, hsa-mir-6505, hsa-mir-6510, hsa-mir-6511a-2, hsa-mir-6513, hsa-mir-6529, hsa-mir-661, hsa-mir-663a, hsa-mir-670, hsa-mir-6724-1, hsa-mir-6724-2, hsa-mir-6724-3, hsa-mir-6724-4, hsa-mir-6736,
hsa-mir-6740, hsa-mir-6753, hsa-mir-6770-2, hsa-mir-6772, hsa-mir-6773, hsa-mir-6774, hsa-mir-6775, hsa-mir-6777, hsa-mir-6780b, hsa-mir-6782, hsa-mir-6784, hsa-mir-6789, hsa-mir-6796, hsa-mir-6810, hsa-mir-6815, hsa-mir-6825, hsa-mir-6829, hsa-mir-6842, hsa-mir-6846, hsa-mir-6849, hsa-mir-6859-2, hsa-mir-6875, hsa-mir-6883, hsa-mir-6886, hsa-mir-7-2,
hsa-mir-7-3, hsa-mir-7151, hsa-mir-759, hsa-mir-760, hsa-mir-7845, hsa-mir-7846, hsa-mir-7848, hsa-mir-7849, hsa-mir-7976, hsa-mir-7978, hsa-mir-802, hsa-mir-8057, hsa-mir-8059, hsa-mir-8075, hsa-mir-8085, hsa-mir-8089, hsa-mir-874, hsa-mir-885, hsa-mir-9-1, hsa-mir-9-2, hsa-mir-9-3, hsa-mir-92b, hsa-mir-938, hsa-mir-939, hsa-mir-98,
hsa-mir-9898, hsa-mir-9903, hsa-mir-9986

Level 2: binding at a promoter supported by high-throughput data (407):
hsa-mir-6743, hsa-mir-4707, hsa-mir-6778, hsa-mir-6844, hsa-mir-553, hsa-mir-3944, hsa-mir-4503, hsa-mir-933, hsa-mir-548ac, hsa-mir-3656, hsa-mir-3165, hsa-mir-4482, hsa-mir-1233-1, hsa-mir-7856, hsa-mir-7851, hsa-mir-5682, hsa-mir-6804, hsa-mir-4448, hsa-mir-4434, hsa-mir-6737, hsa-mir-579, hsa-mir-640, hsa-mir-7108, hsa-mir-5094, hsa-mir-3064,
hsa-mir-4469, hsa-mir-6812, hsa-mir-6516, hsa-mir-676, hsa-mir-4748, hsa-mir-4653, hsa-mir-6769a, hsa-mir-2909, hsa-mir-3916, hsa-mir-4511, hsa-mir-6770-1, hsa-mir-548p, hsa-mir-7705, hsa-mir-6856, hsa-mir-128-1, hsa-mir-103a-2, hsa-mir-1302-4, hsa-mir-5006, hsa-mir-339, hsa-mir-4755, hsa-mir-641, hsa-mir-7974, hsa-mir-6850, hsa-mir-6759, hsa-mir-3680-2,
hsa-mir-4742, hsa-mir-1537, hsa-mir-548o-2, hsa-mir-6852, hsa-mir-6855, hsa-mir-4666a, hsa-mir-6848, hsa-mir-577, hsa-mir-491, hsa-mir-4326, hsa-mir-3121, hsa-mir-671, hsa-mir-623, hsa-mir-99a, hsa-mir-1244-1, hsa-mir-378d-2, hsa-mir-548l, hsa-mir-6819, hsa-mir-6840, hsa-mir-4444-1, hsa-mir-6823, hsa-mir-4438, hsa-mir-5687, hsa-mir-4504, hsa-mir-4639,
hsa-mir-4452, hsa-mir-4687, hsa-mir-6511b-1, hsa-mir-6511a-1, hsa-mir-4651, hsa-mir-4646, hsa-mir-3651, hsa-mir-3130-2, hsa-mir-6814, hsa-mir-3120, hsa-mir-5090, hsa-mir-3662, hsa-mir-6770-3, hsa-mir-6508, hsa-mir-941-2, hsa-mir-4658, hsa-mir-4644, hsa-mir-96, hsa-mir-3140, hsa-let-7d, hsa-mir-6821, hsa-mir-3653, hsa-mir-3164, hsa-mir-30b, hsa-mir-1236,
hsa-mir-6776, hsa-mir-6838, hsa-mir-4479, hsa-mir-6509, hsa-mir-6816, hsa-mir-30c-1, hsa-mir-200a, hsa-mir-589, hsa-mir-6783, hsa-mir-6511b-2, hsa-mir-4422, hsa-mir-6868, hsa-mir-6859-1, hsa-mir-6125, hsa-mir-4668, hsa-mir-3192, hsa-mir-6501, hsa-mir-943, hsa-mir-8086, hsa-mir-6070, hsa-mir-4782, hsa-mir-30e, hsa-mir-544b, hsa-mir-4786, hsa-mir-6853,
hsa-mir-6877, hsa-mir-103a-1, hsa-let-7e, hsa-mir-3150a, hsa-mir-30c-2, hsa-mir-6888, hsa-mir-3940, hsa-mir-6889, hsa-mir-4449, hsa-mir-4655, hsa-mir-636, hsa-mir-93, hsa-mir-15a, hsa-mir-578, hsa-mir-6832, hsa-mir-3607, hsa-mir-4728, hsa-mir-559, hsa-mir-567, hsa-mir-6802, hsa-mir-1914, hsa-mir-6752, hsa-mir-4720, hsa-mir-3677, hsa-mir-5000,
hsa-mir-4515, hsa-mir-4730, hsa-mir-611, hsa-mir-6843, hsa-mir-3132, hsa-let-7i, hsa-mir-182, hsa-mir-4642, hsa-mir-7703, hsa-mir-629, hsa-mir-6515, hsa-mir-647, hsa-mir-3162, hsa-mir-29c, hsa-mir-940, hsa-mir-2355, hsa-mir-3176, hsa-mir-4729, hsa-mir-4781, hsa-mir-1254-1, hsa-mir-5009, hsa-mir-6733, hsa-mir-4467, hsa-mir-659, hsa-mir-3655,
hsa-mir-200b, hsa-mir-3153, hsa-mir-4525, hsa-mir-1226, hsa-mir-499a, hsa-mir-340, hsa-mir-6780a, hsa-mir-196a-1, hsa-mir-1285-1, hsa-mir-4753, hsa-mir-551b, hsa-mir-6746, hsa-mir-548d-1, hsa-mir-4723, hsa-mir-6727, hsa-mir-6824, hsa-mir-1303, hsa-mir-6766, hsa-mir-6801, hsa-mir-3135a, hsa-mir-5706, hsa-mir-941-1, hsa-mir-3189, hsa-mir-4677, hsa-mir-762,
hsa-mir-4800, hsa-mir-3657, hsa-mir-1180, hsa-mir-3163, hsa-mir-4453, hsa-mir-5585, hsa-mir-4738, hsa-mir-4315-2, hsa-mir-6757, hsa-mir-1266, hsa-mir-3960, hsa-mir-4749, hsa-mir-4428, hsa-mir-597, hsa-mir-6806, hsa-mir-6859-3, hsa-mir-6882, hsa-mir-5091, hsa-mir-6779, hsa-mir-3614, hsa-mir-125b-2, hsa-mir-3691, hsa-mir-4771-2, hsa-mir-612, hsa-mir-6862-1,
hsa-mir-6750, hsa-mir-3146, hsa-mir-6793, hsa-mir-600, hsa-mir-4774, hsa-mir-941-3, hsa-mir-2116, hsa-mir-4257, hsa-mir-4779, hsa-mir-1200, hsa-mir-4285, hsa-mir-6767, hsa-mir-30a, hsa-mir-6820, hsa-mir-4470, hsa-mir-877, hsa-mir-6758, hsa-mir-3122, hsa-mir-1281, hsa-mir-3127, hsa-mir-4657, hsa-mir-3909, hsa-mir-16-1, hsa-mir-7109, hsa-mir-6781,
hsa-mir-4663, hsa-mir-125a, hsa-mir-4762, hsa-mir-6754, hsa-mir-3942, hsa-mir-550a-2, hsa-mir-1302-11, hsa-mir-3199-2, hsa-mir-3684, hsa-let-7f-1, hsa-mir-6818, hsa-mir-580, hsa-mir-630, hsa-mir-3177, hsa-mir-628, hsa-mir-106b, hsa-mir-6512, hsa-mir-32, hsa-mir-1233-2, hsa-mir-7111, hsa-mir-3680-1, hsa-mir-3181, hsa-mir-562, hsa-mir-7110, hsa-mir-635,
hsa-mir-588, hsa-mir-5587, hsa-mir-2278, hsa-mir-625, hsa-mir-1293, hsa-mir-2861, hsa-mir-941-5, hsa-mir-941-4, hsa-mir-28, hsa-mir-6747, hsa-mir-4512, hsa-mir-922, hsa-mir-4766, hsa-mir-4745, hsa-mir-3136, hsa-mir-4435-2, hsa-mir-1539, hsa-mir-7706, hsa-mir-7161, hsa-mir-22, hsa-mir-324, hsa-mir-4435-1, hsa-mir-1181, hsa-mir-4647, hsa-mir-3912,
hsa-mir-548a-3, hsa-mir-6803, hsa-mir-6762, hsa-mir-1238, hsa-mir-95, hsa-mir-3116-1, hsa-mir-6871, hsa-mir-6741, hsa-mir-4315-1, hsa-mir-765, hsa-mir-6879, hsa-mir-638, hsa-mir-4518, hsa-mir-632, hsa-mir-4457, hsa-mir-429, hsa-mir-4323, hsa-mir-4458, hsa-mir-4727, hsa-mir-4485, hsa-mir-548at, hsa-mir-4777, hsa-mir-3939, hsa-mir-1343, hsa-mir-548k,
hsa-mir-3610, hsa-let-7a-1, hsa-mir-7106, hsa-mir-1291, hsa-mir-3620, hsa-mir-591, hsa-mir-6830, hsa-mir-4706, hsa-mir-1913, hsa-mir-3115, hsa-mir-101-2, hsa-mir-6514, hsa-mir-664b, hsa-mir-1256, hsa-mir-4775, hsa-mir-1322, hsa-mir-4744, hsa-mir-378j, hsa-mir-4721, hsa-mir-1292, hsa-mir-761, hsa-mir-6124, hsa-mir-4506, hsa-mir-4436b-1, hsa-mir-8077,
hsa-mir-6786, hsa-mir-6799, hsa-mir-4498, hsa-mir-6862-2, hsa-mir-33a, hsa-mir-29b-2, hsa-mir-664a, hsa-mir-4258, hsa-mir-937, hsa-mir-6739, hsa-mir-6749, hsa-mir-4523, hsa-mir-3659, hsa-mir-3173, hsa-mir-548aw, hsa-mir-3654, hsa-mir-25, hsa-mir-550a-1, hsa-mir-6079, hsa-mir-658, hsa-mir-6857, hsa-mir-21, hsa-mir-6719, hsa-mir-5089, hsa-mir-5047,
hsa-mir-6847, hsa-mir-6797, hsa-mir-555, hsa-mir-593, hsa-mir-4534, hsa-mir-6826, hsa-let-7c, hsa-mir-4795, hsa-mir-7-1, hsa-mir-3658, hsa-mir-1278, hsa-mir-1289-1, hsa-mir-3667, hsa-mir-4741, hsa-mir-30d, hsa-let-7g, hsa-mir-4424, hsa-mir-5695, hsa-mir-5010, hsa-mir-3652, hsa-mir-5001, hsa-mir-3692, hsa-mir-3155a, hsa-mir-1268b, hsa-mir-3613,
hsa-mir-183, hsa-mir-558, hsa-mir-1273c, hsa-mir-5582, hsa-mir-6827, hsa-mir-6831, hsa-mir-99b
